microRNA set: GO0033628 regulation of cell adhesion mediated by integrin
Species: Homo sapiens
Database: miEAA, miRWalk GO mature

microRNAs (26):
- hsa-let-7c-5p
- hsa-let-7e-5p
- hsa-miR-124-3p
- hsa-miR-130b-5p
- hsa-miR-138-5p
- hsa-miR-148b-3p
- hsa-miR-16-5p
- hsa-miR-181a-5p
- hsa-miR-183-5p
- hsa-miR-192-5p
- hsa-miR-193a-3p
- hsa-miR-193b-3p
- hsa-miR-21-5p
- hsa-miR-215-5p
- hsa-miR-218-5p
- hsa-miR-222-3p
- hsa-miR-23a-3p
- hsa-miR-23b-3p
- hsa-miR-26b-5p
- hsa-miR-320a-3p
- hsa-miR-335-5p
- hsa-miR-34a-5p
- hsa-miR-489-3p
- hsa-miR-7-5p
- hsa-miR-9-5p
- hsa-miR-940
